# MP_ABNORMAL_DORSAL_AORTA_MORPHOLOGY

Organism: Mus musculus
Source: MSigDB 2026.2.Mm, Mammalian Phenotype Ontology

any structural anomaly of the paired arterial structures of the embryo that supplies each developing somite via efferent segmental arteries; the dorsal aortae articulate with the umbilical arteries, which return mixed blood to the villi of the chorion for reoxygenation

Members (80):
- Acvrl1 (activin A receptor, type II-like 1)
- Apela (apelin receptor early endogenous ligand)
- B9d2 (B9 protein domain 2)
- Bcas3 (BCAS3 microtubule associated cell migration factor)
- Bmp10 (bone morphogenetic protein 10)
- Brd2 (bromodomain containing 2)
- Ccm2 (cerebral cavernous malformation 2)
- Ccn1 (cellular communication network factor 1)
- Cdh5 (cadherin 5)
- Cert1 (ceramide transporter 1)
- Commd9 (COMM domain containing 9)
- Cxadr (coxsackie virus and adenovirus receptor)
- Dll4 (delta like canonical Notch ligand 4)
- Ednra (endothelin receptor type A)
- Elp1 (elongator complex protein 1)
- Eng (endoglin)
- Etv2 (ets variant 2)
- Flt1 (FMS-like tyrosine kinase 1)
- Flt4 (FMS-like tyrosine kinase 4)
- Fn1 (fibronectin 1)
- Foxo1 (forkhead box O1)
- Hdac7 (histone deacetylase 7)
- Hif1a (hypoxia inducible factor 1, alpha subunit)
- Isl1 (ISL1 transcription factor, LIM/homeodomain)
- Itga5 (integrin alpha 5 (fibronectin receptor alpha))
- Kat7 (K(lysine) acetyltransferase 7)
- Kctd10 (potassium channel tetramerisation domain containing 10)
- Kdr (kinase insert domain protein receptor)
- Krit1 (KRIT1, ankyrin repeat containing)
- Lemd3 (LEM domain containing 3)
- Lmo2 (LIM domain only 2)
- Map3k7 (mitogen-activated protein kinase kinase kinase 7)
- Mapk7 (mitogen-activated protein kinase 7)
- Med24 (mediator complex subunit 24)
- Mef2c (myocyte enhancer factor 2C)
- Mib1 (MIB E3 ubiquitin protein ligase 1)
- Myc (Myc proto-oncogene, bHLH transcription factor)
- Mycn (Mycn proto-oncogene, bHLH transcription factor)
- Myocd (myocardin)
- Ngfr (nerve growth factor receptor (TNFR superfamily, member 16))
- Nkx2-5 (NK2 homeobox 5)
- Notch1 (notch 1)
- Nrp1 (neuropilin 1)
- Pax3 (paired box 3)
- Pik3ca (phosphatidylinositol-4,5-bisphosphate 3-kinase catalytic subunit alpha)
- Pnpla6 (patatin-like phospholipase domain containing 6)
- Poglut1 (protein O-glucosyltransferase 1)
- Prdm1 (PR domain containing 1, with ZNF domain)
- Prrc2b (proline-rich coiled-coil 2B)
- Ptk2 (PTK2 protein tyrosine kinase 2)
- Ptprj (protein tyrosine phosphatase receptor type J)
- Pxn (paxillin)
- Rasa1 (RAS p21 protein activator 1)
- Rasip1 (Ras interacting protein 1)
- Rbpj (recombination signal binding protein for immunoglobulin kappa J region)
- Rdh10 (retinol dehydrogenase 10 (all-trans))
- Rpgrip1l (Rpgrip1-like)
- Scx (scleraxis scleraxis bHLH transcription factor)
- Setd5 (SET domain containing 5)
- Sh3pxd2a (SH3 and PX domains 2A)
- Smad2 (SMAD family member 2)
- Smad5 (SMAD family member 5)
- Smg9 (SMG9 nonsense mediated mRNA decay factor)
- Sox4 (SRY (sex determining region Y)-box 4)
- Stk11 (serine/threonine kinase 11)
- T (brachyury, T-box transcription factor T)
- Tal1 (T cell acute lymphocytic leukemia 1)
- Tbx1 (T-box 1)
- Tdg (thymine DNA glycosylase)
- Tfap2a (transcription factor AP-2, alpha)
- Tgfb2 (transforming growth factor, beta 2)
- Tll1 (tolloid-like)
- Tmem100 (transmembrane protein 100)
- Traf6 (TNF receptor-associated factor 6)
- Ttn (titin)
- Vegfa (vascular endothelial growth factor A)
- Wasf2 (WASP family, member 2)
- Wnk1 (WNK lysine deficient protein kinase 1)
- Zfp36l1 (zinc finger protein 36, C3H type-like 1)
- Zmiz1 (zinc finger, MIZ-type containing 1)

Exact source: MP:0004787
